Organism: Homo sapiens
Source: ChEA3 tissue library, brain
Content: genes co-expressed with the factor in samples of this tissue

Co-expressed genes (300):
OR10AC1 TRIM80P ERCC6L KRT18P16 DBIL5P SPDYE4 GHC-210E9.2 OR8T1P ZNF735 RP11-193H5.2 ZNF355P AK4P1 BCAT1 PSME4 SLFNL1 ARID5B ATL3 ME1 CACUL1 ADAT2 ABL2 NTAN1P2 C1orf87 RP11-307L3.2 QNG1
DUSP6 ALKAL2 CAND1 MS4A5 RP11-296E7.1 SNIP1 TP53INP1 SMARCAL1 RASSF4 NUDT3 ZNF512 RPL7P33 FANK1 TSNARE1 TBCE BRD10 SYCE2 TOR1AIP1 TTC33 PLSCR1 DNA2 RP11-582E3.4 PRKG2 ZNF736P9Y BUD13
PATE2 ZNF251 RP11-163G10.2 NUMB TP53BP1 LAP3 MAPK1IP1L PPIAL4C STAB2 DVL3 ATP2C2 BPI DARS1 GPX8 SLF2 CASP8AP2 ATF7IP2 DKK2 AC108938.5 SUGT1P3 HIPK1 ATF7IP DTWD2 HNRNPA1P4 MTFP1
PHACTR2 ANAPC1P1 NDE1P2 FOXN2 ANXA2P2 TMEM230 LRP6 RP1-199J3.5 GNGT1 C2orf68 DAMA-236L13.20 RP11-340I6.6 ACP3 HOATZ AHSA1 SYNJ2BP CEP55 LECT2 DCAF7 DCP2 ZNF641 FNBP1L RP4-657E11.10 RAMACL AC007238.1
DESI2 CKMT2 BCL2L2-PABPN1 POU2F1 PHAX PAICS RP11-266K4.1 CCDC80 CTB-50L17.14 CPSF2 GLYAT NUP85 RP11-290L7.3 CASP16P UGT2B15 IFNWP2 PARD3B IL12RB2 PHTF2 NTAN1 TPTE2 BMP2 STXBP2 RPL23AP7 HMBOX1
PRP4K USP16 TUBG1 POTEC ACTMAP RPS15AP5 MYOM3 RPL23AP53 WWP1 SLC16A4 PGPEP1 AIMP2 RP11-294O2.1 PCID2 PEX13 ZBTB7C PPT1 TRPM7 GFRAL ANKRD36BP1 PAK1IP1 SLC22A25 HSP90AB1 IL33 ARSB
ATP6V1G1P7 NCF1 CSTL1 RP11-255H23.2 TUBB6 DELEC1 RP11-15J10.8 WNK3 RBM27 RP11-43P5.1 ADAMTS3 BANF2 CALCOCO2 ASPM RPL12P42 TEX9 CIART BCAR3 ARHGAP18 SEC23A NCCRP1 UST ANO6 KREMEN1 AL022397.1
RP11-407P18.1 CYLC2 SMCO1 ACTA2 AC092798.2 PPIL1 POLH ADNP MAP4K3 TBC1D31 RAPH1 APOOL ARHGEF7 C8orf34 GPN3 DZIP1 RPL3P12 DNAJC13 CBX3P9 SUZ12 CDH10 RP11-69L16.5 SSH1 SLC13A5 RP11-1070B7.3
RINT1 IAH1 ENAH PCMTD2 PROSER3 FAS ZBTB43 SCUBE1 RP1-76C18.1 MAP3K1 CTD-2192J16.17 SEL1L3 RPL23AP24 USP49 CTCFL SSX5 GABPB1 MCHR2 ZNF587B ZNF562 RP1-274L7.4 KB-1205A7.1 WDR72 RAP2C EFCAB3
DUSP18 DUXAP7 CDC27 METTL18 SRP9P1 INSR SUCLG2P4 RAB10 RPL31P7 MAP1B DEDD2 SET LCLAT1 RP11-153M7.3 MUC15 DERA DHRS9 PEX2 HSP90AB3P CDKL3 NPM1P5 PITRM1 PAFAH1B2 PLCXD1 DFFA
TSC22D2 LY9 ZSWIM4 GPR83 IYD DDX60L NHSL1 CRIPTO3 COG6 PIP5KL1 RP11-214O14.1 ERVMER34-1 MMADHC MRPS17 TNFRSF10D CCDC38 GSTA4 DPY19L2P2 RPL21P28 LETM1 MCFD2P1 TAF13 GTF2IP7 SF3B1 HSD17B2
TMEM33 GRPEL2 KIR3DX1 SLC25A34 FCRL1 RPS3AP6 BAG2 SSH2 IL7R NUTF2 ADGRE2 SNX29P2 ARHGAP25 TCEANC2 NUP43 ILK NDUFV2P1 GLIS3 RP11-77H9.1 BCL10 EIF4G3 RP11-327P2.7 AP003068.18 PPHLN1 SPIN4

Transcription factor: ZKSCAN5 (zinc finger with KRAB and SCAN domains 5)
